Relations of Homo sapiens CEP76 in curated interaction databases, through Pathway Commons

CEP76 interacts with ABL1 (IntAct) [PMID 27229929]; ABR (BioGRID) [PMID 23443559]; AKAP7 (IntAct/BioGRID) [PMID 21516116, 25416956, 32296183]; AKT1 (IntAct/BioGRID) [PMID 27229929, 32296183]; AMOT (BioGRID) [PMID 23443559]; ANKRD36 (BioGRID) [PMID 32296183]; ASH2L (IntAct/BioGRID) [PMID 32296183]; BANP (IntAct/BioGRID) [PMID 25416956, 26871637, 32296183]; BLTP3A (IntAct/BioGRID) [PMID 27173435]; C22orf39 (IntAct/BioGRID) [PMID 21516116, 25416956, 32296183]; CABP5 (IntAct/BioGRID) [PMID 25416956, 29892012, 31515488, 32296183]; CACNB3 (IntAct/BioGRID) [PMID 32296183]; CALU (BioGRID) [PMID 23443559]; CAMK2D (BioGRID) [PMID 23443559]; CAPN3 (BioGRID) [PMID 26871637]; CAVIN3 (IntAct/BioGRID) [PMID 32296183]; CCDC74A (BioGRID) [PMID 33961781]; CCDC92 (IntAct/BioGRID) [PMID 25416956]; CCL3L1 (BioGRID) [PMID 33961781]; CCL3L3 (BioGRID) [PMID 33961781]; CCNK (IntAct/BioGRID) [PMID 16189514]; CCP110 (IntAct/BioGRID) [PMID 21620453, 22261722, 22441691, 24421332, 26638075]; CDK18 (IntAct/BioGRID) [PMID 32296183]; CENPI (IntAct/BioGRID) [PMID 32296183]; CENPJ (IntAct/BioGRID) [PMID 26638075].
CEP76 interacts with CEP104 (IntAct/BioGRID) [PMID 26638075]; CEP290 (IntAct/BioGRID) [PMID 21620453, 22441691, 23443559, 24421332, 26638075]; CEP55 (BioGRID) [PMID 23443559]; CEP78 (BioGRID) [PMID 28242748]; CEP97 (IntAct/BioGRID) [PMID 21620453, 22441691, 23443559, 24421332]; CIAO2B (BioGRID) [PMID 23443559]; CIR1 (IntAct/BioGRID) [PMID 25416956]; COIL (IntAct/BioGRID/HPRD) [PMID 16713569]; CRYBA4 (IntAct/BioGRID) [PMID 25416956, 25910212, 31515488]; CSNK1G1 (IntAct/BioGRID) [PMID 25416956]; CSNK2A1 (BioGRID) [PMID 23443559]; CTBP1 (IntAct) [PMID 35016035]; CUTC (IntAct/BioGRID) [PMID 25416956]; CWF19L2 (IntAct/BioGRID) [PMID 32296183]; DCAF7 (IntAct/BioGRID) [PMID 23443559, 35016035]; DCTD (IntAct/BioGRID/HPRD) [PMID 16189514]; DCUN1D1 (IntAct/BioGRID) [PMID 21145461]; DDX6 (IntAct/BioGRID) [PMID 32296183]; DEAF1 (IntAct/BioGRID) [PMID 32296183]; DMTN (IntAct/BioGRID) [PMID 32296183]; DSC1 (BioGRID) [PMID 23443559]; DSG1 (BioGRID) [PMID 23443559]; DVL3 (IntAct/BioGRID) [PMID 32296183]; DZIP1L (IntAct/BioGRID) [PMID 25416956, 29892012, 31515488]; EAF1 (IntAct/BioGRID) [PMID 25416956].
CEP76 interacts with EEF1A2 (BioGRID) [PMID 23443559]; EIF1AD (IntAct/BioGRID) [PMID 32296183]; EP400P1 (BioGRID) [PMID 25416956]; ERCC3 (IntAct/BioGRID) [PMID 32296183]; F7 (BioGRID) [PMID 23443559]; FAM90A1 (IntAct/BioGRID) [PMID 23443559, 25416956, 32296183]; FHL5 (IntAct/BioGRID) [PMID 26186194, 28514442, 33961781]; FKBP1A (IntAct) [PMID 32814053]; GDAP2 (IntAct/BioGRID) [PMID 25416956]; GFAP (IntAct/BioGRID/HPRD) [PMID 16189514]; GIGYF2 (BioGRID) [PMID 23443559]; GMPPB (BioGRID) [PMID 33961781]; GORASP2 (IntAct/BioGRID) [PMID 32296183]; GRWD1 (BioGRID) [PMID 23443559]; HNRNPH1 (BioGRID) [PMID 23443559]; HNRNPU (BioGRID) [PMID 23443559]; HPCAL1 (BioGRID) [PMID 23443559]; HRNR (BioGRID) [PMID 23443559]; HSF2 (IntAct/BioGRID) [PMID 32296183]; HSP90AA1 (BioGRID) [PMID 23443559]; HSP90AB1 (BioGRID) [PMID 23443559]; HSPA1A (BioGRID) [PMID 23443559]; HSPA1B (BioGRID) [PMID 23443559]; HSPA2 (BioGRID) [PMID 23443559]; HSPA5 (BioGRID) [PMID 23443559].
CEP76 interacts with HSPA7 (BioGRID) [PMID 23443559]; HSPA9 (BioGRID) [PMID 23443559]; HSPB7 (IntAct/BioGRID) [PMID 25416956, 32296183]; ILVBL (IntAct/BioGRID) [PMID 25416956]; IQGAP1 (BioGRID) [PMID 23443559]; IQUB (IntAct/BioGRID) [PMID 32296183]; IRS4 (BioGRID) [PMID 23443559]; KAT5 (IntAct) [PMID 32814053]; KCTD10 (IntAct/BioGRID) [PMID 28514442, 33961781]; KDM1A (IntAct/BioGRID) [PMID 32296183]; KDM4D (IntAct/BioGRID) [PMID 32296183]; KIAA0586 (IntAct) [PMID 24421332]; KIAA1143 (IntAct/BioGRID) [PMID 21516116, 25416956, 32296183]; KIF24 (IntAct) [PMID 21620453]; KIFBP (IntAct/BioGRID/HPRD) [PMID 16189514]; KLHDC4 (IntAct/BioGRID) [PMID 25416956]; L3MBTL2 (IntAct/BioGRID) [PMID 32296183]; LATS1 (IntAct/BioGRID) [PMID 25416956]; LMO3 (IntAct) [PMID 32814053]; LNX1 (IntAct/BioGRID) [PMID 32296183]; LRPPRC (BioGRID) [PMID 23443559]; MAGEA11 (IntAct/BioGRID/HPRD) [PMID 16189514]; MAP10 (BioGRID) [PMID 33961781]; MAP2K3 (BioGRID) [PMID 23443559]; MBD3 (IntAct/BioGRID) [PMID 25416956, 32296183].
CEP76 interacts with MED23 (IntAct/BioGRID) [PMID 25281560]; MFAP1 (IntAct/BioGRID) [PMID 32296183]; MISP (IntAct/BioGRID) [PMID 32296183]; MLH1 (IntAct/BioGRID) [PMID 27229929]; MOGS (BioGRID) [PMID 23443559]; MRPS11 (BioGRID) [PMID 23443559]; MRPS16 (BioGRID) [PMID 23443559]; MRPS23 (BioGRID) [PMID 23443559]; MRPS25 (BioGRID) [PMID 23443559]; MRPS26 (BioGRID) [PMID 23443559]; MRPS27 (BioGRID) [PMID 23443559]; MRPS7 (BioGRID) [PMID 23443559]; MYL6B (BioGRID) [PMID 23443559]; MYOZ1 (IntAct/BioGRID) [PMID 32296183]; NDUFAF3 (BioGRID) [PMID 23443559]; NEK6 (IntAct/BioGRID) [PMID 32296183]; NEURL4 (IntAct/BioGRID) [PMID 22441691]; NFYC (IntAct/BioGRID) [PMID 32296183]; NHLRC2 (IntAct/BioGRID) [PMID 25416956, 32296183]; NME5 (BioGRID) [PMID 26871637]; P4HB (IntAct) [PMID 32814053]; PAICS (IntAct/BioGRID/HPRD) [PMID 16189514]; PARD6B (IntAct/BioGRID) [PMID 25416956, 32296183]; PATZ1 (IntAct/BioGRID) [PMID 32296183]; PDGFRB (IntAct/BioGRID) [PMID 32296183].
CEP76 interacts with PDRG1 (IntAct/BioGRID) [PMID 32296183]; PDZD4 (IntAct/BioGRID) [PMID 32296183]; PDZD7 (BioGRID) [PMID 32296183]; PIN1 (IntAct/BioGRID) [PMID 25416956, 32296183]; PIP (BioGRID) [PMID 33961781]; PKP1 (IntAct/BioGRID) [PMID 32296183]; PLA2G6 (IntAct/BioGRID) [PMID 32296183]; PLCB1 (IntAct/BioGRID) [PMID 25416956]; PLK4 (IntAct) [PMID 27107012]; POM121 (IntAct/BioGRID) [PMID 25416956, 32296183]; POM121C (BioGRID) [PMID 25416956, 32296183]; PPFIBP1 (BioGRID) [PMID 23443559]; PPIA (IntAct) [PMID 32814053]; PPP3CA (BioGRID) [PMID 23443559]; PPP3CB (BioGRID) [PMID 23443559]; PRPF19 (BioGRID) [PMID 23443559]; PRRC2C (BioGRID) [PMID 23443559]; RAD23A (BioGRID) [PMID 23443559]; RADIL (IntAct/BioGRID) [PMID 25416956]; RALGPS1 (IntAct/BioGRID) [PMID 32296183]; RAVER1 (BioGRID) [PMID 23443559]; RBBP4 (BioGRID) [PMID 23443559]; RBM41 (IntAct/BioGRID) [PMID 32296183]; RCN1 (BioGRID) [PMID 23443559]; RCN2 (BioGRID) [PMID 23443559].
CEP76 interacts with RFC2 (BioGRID) [PMID 23443559]; RIPPLY3 (IntAct/BioGRID) [PMID 32296183]; RNF128 (IntAct/BioGRID) [PMID 25416956, 32296183]; RPL10L (BioGRID) [PMID 23443559]; RPL17 (BioGRID) [PMID 23443559]; RPL21 (BioGRID) [PMID 23443559]; RPL22 (BioGRID) [PMID 23443559]; RPL23 (BioGRID) [PMID 23443559]; RPL23A (BioGRID) [PMID 23443559]; RPL24 (BioGRID) [PMID 23443559]; RPL26 (BioGRID) [PMID 23443559]; RPL30 (BioGRID) [PMID 23443559]; RPL31 (BioGRID) [PMID 23443559]; RPL38 (BioGRID) [PMID 23443559]; RPL9 (IntAct/BioGRID) [PMID 25416956, 28514442, 32296183, 33961781]; RPL9P7 (IntAct/BioGRID) [PMID 25416956, 28514442, 32296183, 33961781]; RPL9P8 (IntAct/BioGRID) [PMID 25416956, 28514442, 32296183, 33961781]; RPS11 (BioGRID) [PMID 23443559]; RPS14 (BioGRID) [PMID 23443559]; RPS15 (BioGRID) [PMID 23443559]; RPS15A (BioGRID) [PMID 23443559]; RPS16 (BioGRID) [PMID 23443559]; RPS17 (BioGRID) [PMID 23443559]; RPS23 (BioGRID) [PMID 23443559]; RPS25 (BioGRID) [PMID 23443559].
CEP76 interacts with RPS3A (BioGRID) [PMID 23443559]; RPS4X (BioGRID) [PMID 23443559]; RPS6KB2 (BioGRID) [PMID 33961781]; RPS7 (BioGRID) [PMID 23443559]; RPS9 (BioGRID) [PMID 23443559]; RSPO1 (IntAct/BioGRID) [PMID 26186194, 28514442, 33961781]; S100A4 (BioGRID) [PMID 23443559]; SALL2 (IntAct/BioGRID/HPRD) [PMID 16189514, 25416956]; SCNM1 (IntAct/BioGRID) [PMID 32296183]; SETDB1 (IntAct) [PMID 32814053]; SH2D4A (IntAct/BioGRID) [PMID 25416956]; SINHCAF (BioGRID) [PMID 21516116]; SMARCE1 (BioGRID) [PMID 23443559]; SMG9 (IntAct/BioGRID) [PMID 32296183]; SNRPD3 (BioGRID) [PMID 23443559]; SPG21 (IntAct/BioGRID) [PMID 32296183]; SPTAN1 (BioGRID) [PMID 23443559]; STK26 (IntAct/BioGRID) [PMID 21516116]; SUOX (IntAct/BioGRID) [PMID 32296183]; SUPT6H (BioGRID) [PMID 23443559]; TBC1D27P (BioGRID) [PMID 25416956]; TCEA2 (IntAct/BioGRID) [PMID 32296183]; TCEANC (IntAct/BioGRID) [PMID 32296183]; TCERG1 (BioGRID) [PMID 23443559]; TCF19 (IntAct/BioGRID) [PMID 32296183].
CEP76 interacts with TFAP2D (IntAct/BioGRID) [PMID 32296183]; THRA (IntAct/BioGRID) [PMID 21516116, 32296183]; TOB2 (IntAct/BioGRID) [PMID 25416956]; TRMT10C (BioGRID) [PMID 23443559]; TSPOAP1 (BioGRID) [PMID 24722188]; TSSC4 (IntAct/BioGRID) [PMID 25416956]; TTC21A (IntAct/BioGRID) [PMID 25416956, 32296183]; TTLL10 (IntAct/BioGRID) [PMID 32296183]; TUBA1B (BioGRID) [PMID 23443559]; TUBA4A (BioGRID) [PMID 23443559]; TUBB (BioGRID) [PMID 23443559]; TUBB2A (BioGRID) [PMID 23443559]; TUBB4B (BioGRID) [PMID 23443559]; TUFT1 (IntAct/BioGRID) [PMID 25416956]; TXNDC9 (IntAct/BioGRID) [PMID 25416956]; UBB (BioGRID) [PMID 23443559]; UQCC2 (BioGRID) [PMID 23443559]; UQCRB (BioGRID) [PMID 23443559]; VEZF1 (IntAct/BioGRID) [PMID 32296183]; VIRMA (BioGRID) [PMID 29507755]; WARS2 (HPRD) [PMID 16189514]; WDFY3 (IntAct/BioGRID) [PMID 25416956]; WIPI1 (IntAct/BioGRID) [PMID 26186194, 28514442, 33961781]; YBX3 (BioGRID) [PMID 23443559]; YWHAG (IntAct) [PMID 32814053].
CEP76 interacts with YY1 (IntAct/BioGRID) [PMID 32296183]; ZBTB24 (IntAct/BioGRID) [PMID 25416956, 32296183]; ZBTB4 (IntAct/BioGRID) [PMID 32296183]; ZMAT2 (IntAct/BioGRID) [PMID 25416956]; ZNF185 (IntAct/BioGRID) [PMID 32296183]; ZNF653 (IntAct/BioGRID) [PMID 32296183]; ZNF76 (IntAct/BioGRID) [PMID 32296183]; ZNF804B (BioGRID) [PMID 23443559]; ZNF85 (IntAct/BioGRID) [PMID 25416956].